Organism: Homo sapiens
Source: miEAA, GO Annotations indirect mature

microRNAs (109):
hsa-let-7f-2-3p, hsa-miR-101-3p, hsa-miR-106a-5p, hsa-miR-106b-5p, hsa-miR-1185-1-3p, hsa-miR-1185-2-3p, hsa-miR-1200, hsa-miR-1253, hsa-miR-1276, hsa-miR-130a-3p, hsa-miR-130b-3p, hsa-miR-142-5p, hsa-miR-145-5p, hsa-miR-147a, hsa-miR-17-5p, hsa-miR-181c-5p, hsa-miR-1827, hsa-miR-18a-5p, hsa-miR-1910-3p, hsa-miR-196a-5p, hsa-miR-196b-5p, hsa-miR-19a-3p, hsa-miR-19b-3p, hsa-miR-202-5p, hsa-miR-204-5p,
hsa-miR-20a-5p, hsa-miR-20b-5p, hsa-miR-21-5p, hsa-miR-211-5p, hsa-miR-216a-5p, hsa-miR-23b-5p, hsa-miR-2682-5p, hsa-miR-301a-3p, hsa-miR-301b-3p, hsa-miR-302b-3p, hsa-miR-302d-3p, hsa-miR-3065-5p, hsa-miR-3200-5p, hsa-miR-335-5p, hsa-miR-33a-3p, hsa-miR-34a-5p, hsa-miR-34b-5p, hsa-miR-34c-5p, hsa-miR-3609, hsa-miR-3666, hsa-miR-370-3p, hsa-miR-372-3p, hsa-miR-373-3p, hsa-miR-3978, hsa-miR-409-3p,
hsa-miR-4295, hsa-miR-4316, hsa-miR-4324, hsa-miR-4438, hsa-miR-449a, hsa-miR-449b-5p, hsa-miR-449c-5p, hsa-miR-454-3p, hsa-miR-4649-3p, hsa-miR-4732-5p, hsa-miR-4796-3p, hsa-miR-488-3p, hsa-miR-495-3p, hsa-miR-505-3p, hsa-miR-515-5p, hsa-miR-519a-3p, hsa-miR-519b-3p, hsa-miR-519c-3p, hsa-miR-519d-3p, hsa-miR-519e-5p, hsa-miR-520a-3p, hsa-miR-526b-3p, hsa-miR-544b, hsa-miR-548ah-5p, hsa-miR-548c-3p,
hsa-miR-548u, hsa-miR-551b-5p, hsa-miR-5590-3p, hsa-miR-5688, hsa-miR-570-3p, hsa-miR-574-5p, hsa-miR-582-5p, hsa-miR-590-5p, hsa-miR-595, hsa-miR-606, hsa-miR-610, hsa-miR-630, hsa-miR-6511a-5p, hsa-miR-655-3p, hsa-miR-6758-3p, hsa-miR-6758-5p, hsa-miR-6770-5p, hsa-miR-6777-3p, hsa-miR-6806-5p, hsa-miR-6808-5p, hsa-miR-6818-5p, hsa-miR-6832-5p, hsa-miR-6856-5p, hsa-miR-6867-5p, hsa-miR-6893-5p,
hsa-miR-7151-3p, hsa-miR-7159-5p, hsa-miR-7161-5p, hsa-miR-7162-3p, hsa-miR-7849-3p, hsa-miR-9-5p, hsa-miR-92a-3p, hsa-miR-93-5p, hsa-miR-940

microRNA set: positive regulation of NK T cell differentiation (GO:0051138)
